microRNA set: SDC1
Species: Homo sapiens
Database: miEAA, NPInter mature

microRNAs (34):
- hsa-miR-10a-3p
- hsa-miR-10b-3p
- hsa-miR-1273c
- hsa-miR-1323
- hsa-miR-1324
- hsa-miR-138-2-3p
- hsa-miR-149-3p
- hsa-miR-182-3p
- hsa-miR-199a-3p
- hsa-miR-199b-3p
- hsa-miR-2110
- hsa-miR-2115-3p
- hsa-miR-2117
- hsa-miR-29a-5p
- hsa-miR-29b-2-5p
- hsa-miR-3150a-3p
- hsa-miR-3165
- hsa-miR-3180-3p
- hsa-miR-3192-5p
- hsa-miR-3194-5p
- hsa-miR-330-3p
- hsa-miR-335-3p
- hsa-miR-367-3p
- hsa-miR-383-5p
- hsa-miR-384
- hsa-miR-4273
- hsa-miR-431-5p
- hsa-miR-491-3p
- hsa-miR-492
- hsa-miR-542-3p
- hsa-miR-548o-3p
- hsa-miR-659-3p
- hsa-miR-6835-3p
- hsa-miR-764
